Organism: Homo sapiens
Source: ChEA3 tissue library, innate immunity
Content: genes co-expressed with the factor in samples of this tissue

Co-expressed genes (300):
IGLJ7, CR2, CH17-224D4.2, IGHV1-3, IGHV1-46, IGLC6, IGKV1-5, IGLV7-43, IGKV5-2, IGLV9-49, IGLJ2, IGKV1D-39, IGLV3-25, IGHV4-4, IGHV1-2, RLN2, IGHV3-66, IGLV3-19, IGHV5-51, KLK1, IGLV2-18, IGLC3, RPL12P30, RPS20P10, RPL38P4,
LARGE2, IGHV3-49, IGLV4-69, IGLV2-8, SNRPEP2, IGLC7, GPR15, IGLV1-40, SDR16C5, IGHV3-19, RP11-147K6.1, IGLV3-10, IGLV2-11, IGLV3-21, IGLV8-61, IGHV3-63, RPL12P33, IGLV3-9, IGHV6-1, IGLV2-33, RPL23AP16, RP11-395C3.1, OR1X5P, PPIAP22, RPL30P3,
RPS5P7, RP11-307P22.1, RP11-216L13.16, IGHV2-26, RPL31P35, IGKV7-3, IGHV3-79, RPS17P2, IGHV4-59, RP11-302F12.1, RPL29P22, IGHV2-5, IGKV2-28, CH17-60O17.5, RPL7P45, IGLV3-22, RPL12P35, IGLV5-45, IGLV2-34, IGHV3OR16-16, RPL23AP61, GPR25, CH17-224D4.1, TRBV14, H3C8,
AC136616.2, H4C3, IGHV1-17, RPS5, APOOP2, IGHV3-21, IGHV3-33, CYP2J2, RP4-801G22.3, PPIAP14, ALPL, DHFRP1, RP11-395A23.1, LCN10, RPSA2, RP11-360D2.2, FCRL4, RPL26P37, AC004920.2, RP3-522D1.2, IGHV3-41, IGKV1D-17, AC105399.2, RP4-604A21.1, IGHV1OR15-4,
RP11-361C13.1, SNRPGP10, DNAJC19P9, IGHV3-38, IGHG4, AP000797.1, CTD-2116N17.1, ADSL, IGLV4-60, IGKV2-30, H3P41, TNK1, IGHG3, IGLV2-5, EIF4EP2, RPL12P43, TNFRSF17, IGKV2-40, H2AC10P, RPSAP63, IGLV1-51, IGLV2-23, TRAV24, IGHV1-69-2, RP11-291O7.1,
IGKV1OR22-5, IGHV3OR16-12, RP11-270C12.3, IGLV1-36, GRB7, SRP9P1, TRBV6-1, IGKV2D-26, IGKV2-18, RP11-72J9.1, IGKV1OR2-6, RP11-296A16.1, CENPM, RPL12P47, IGKV1D-43, IGLV1-41, CHCHD2P6, IGLC2, RP11-490H24.5, CDRT15P14, CTB-180A7.8, TRAV25, SNRNP40, IGLVI-20, ELL3,
SUMO2P1, MED13P1, AC068831.11, IGKV6D-41, IFITM8P, TRBJ2-1, GINS2, RP11-366M4.1, RP11-520P18.1, RP11-887P2.3, RP11-159H3.1, TRAV10, IGKV1-37, IGHG2, VPREB3, RPLP0, RPSA, IGHV3-15, IGHV3-25, NCR3, HTR3A, IGHV1OR15-1, RP11-294C11.4, SLC17A3, CLEC17A,
CTD-2287O16.1, IGKV2D-40, RAD51, IGLV3-16, AC103563.5, HCG22, RP11-547L9.1, RPL7P53, IGHV3OR16-9, RP11-147I11.1, STOML2, RP4-800M22.4, LRRIQ3, TK1, RPSAP9, RP11-459A10.1, RPS18, RP11-379K17.2, TSTD1, RP11-415I12.1, NHP2, RPS28P7, IGHV3OR16-15, RP1-241P17.4, IGKV1-8,
IGHV3-73, PRDX2P1, IGLV6-57, MRPL39, ENPP7, IGHV3-48, RP11-508N22.6, RPS24P7, RP11-221H10.2, IGLV7-46, RP3-469D22.1, ROPN1B, EIF3FP3, IGLJ3, IGHV3-13, RP11-179H18.5, RP11-178L8.1, EEF1E1P1, RP11-295P22.2, TRAV26-1, RPS3P6, IGKV1D-8, IGHV3OR16-13, RP11-1085N6.1, RPS3AP9,
RPL7AP71, RPA3, IGKV2D-24, LA16C-360H6.2, RAC1P7, HIGD1AP12, RP11-232L2.1, RNASEH2A, H2AZP3, RPS12, RPS15AP40, ZNF256, RPL27AP, RPL12P15, AC005480.1, RPL12P32, RP11-60C6.8, CNN2P12, AICDA, RPS12P23, AC092933.3, TRBV7-9, SNRPG, WDR54, CCR6,
RPSAP61, ELP6, RP11-227H15.7, AURKB, IGLV10-54, CHAC2, HEPACAM2, TRBV3-1, GTF3AP6, RP11-693N9.2, EIF1AXP1, AC016739.2, RPS23P1, TRBV24-1, RP11-112N19.1, TRAV19, KRT8P40, RP5-1097F14.1, IGKV1OR2-108, C1QBP, ECSIT, RP1-102E24.1, RPSAP67, IGKV1OR22-1, CTD-2184D3.1,
RP11-465N4.2, PFN1P9, ERICH6, RP11-112J1.1, XTBD1, RP4-595K12.1, IGBP1P5, RPS4XP22, RPS23P9, CDKN3, RP11-428L21.2, EEF1DP5, U91328.2, HAX1, ZNF322P1, AC009286.1, RP11-157L10.1, RPL23P10, RP5-1057J7.1, AC009120.8, EEF1A1P6, RPS26P15, PHF5A, AHCYP4, SIT1

Transcription factor: HSF5 (heat shock transcription factor 5)
